# protein-hormone receptor activity (GO:0016500)

Organism: Homo sapiens
Source: miEAA, GO Annotations indirect mature

microRNAs (58):
hsa-miR-500a-5p, hsa-miR-3689b-3p, hsa-miR-4673, hsa-miR-642a-5p, hsa-miR-10b-5p, hsa-miR-199a-5p, hsa-miR-4469, hsa-miR-101-3p, hsa-miR-3689a-3p, hsa-miR-141-5p, hsa-miR-6090, hsa-miR-6780a-5p, hsa-miR-4691-5p, hsa-miR-514b-5p, hsa-miR-1273h-5p, hsa-miR-887-5p, hsa-miR-6788-5p, hsa-miR-4302, hsa-miR-644a, hsa-miR-4793-5p, hsa-miR-767-3p, hsa-miR-4300, hsa-miR-7114-5p, hsa-miR-6847-3p, hsa-miR-3689c,
hsa-miR-6870-3p, hsa-miR-4315, hsa-miR-513c-5p, hsa-miR-30b-3p, hsa-miR-1323, hsa-miR-1276, hsa-miR-4645-5p, hsa-miR-30c-2-3p, hsa-miR-2276-5p, hsa-miR-199b-5p, hsa-miR-6792-3p, hsa-miR-548o-3p, hsa-miR-6726-5p, hsa-miR-335-5p, hsa-miR-10a-5p, hsa-miR-6728-3p, hsa-miR-920, hsa-miR-6892-3p, hsa-miR-125b-5p, hsa-miR-6827-5p, hsa-miR-5591-5p, hsa-miR-6789-3p, hsa-miR-6828-3p, hsa-miR-505-5p, hsa-miR-4474-3p,
hsa-miR-6779-5p, hsa-miR-617, hsa-miR-134-3p, hsa-miR-99a-5p, hsa-miR-6749-3p, hsa-miR-6505-3p, hsa-miR-5196-3p, hsa-miR-30c-1-3p
